# Epas1 (endothelial PAS domain protein 1)

Organism: Mus musculus
Source: TFLink, small- and large-scale evidence

Targets (17):
Abcg2, Cdh5, Cited2, Col10a1, Efna1, Epo, Flt1, Fxn, Ikbkg, Kdr, Pou5f1, Retnla, Runx2, Serpine1, Tek, Vcam1, Vegfa
